# future hindbrain (part 1 of 2)

Organism: Mus musculus
Source: Alliance of Genome Resources curated wild-type expression
Aspect: anatomical structure

Genes expressed here (512):
- Abi2: (TS16, RNA in situ) PMID:10995551
- Abl1 (Abl proto-oncogene 1, non-receptor tyrosine kinase): (TS15, immunohistochemistry) PMID:9883720
- Abl2: (TS15, immunohistochemistry) PMID:9883720
- Acp2: (TS16, immunohistochemistry) PMID:23780826
- Adap2: (TS15, RNA in situ) PMID:24711647
- Adcyap1r1 (adenylate cyclase activating polypeptide 1 receptor 1): (TS15, RNA in situ) PMID:8892388
- Adgrl2: (TS15, RNA in situ) PMID:30340542
- Adh7: (TS12, RNA in situ) PMID:8621625; (TS13, RNA in situ) PMID:8621625
- Afdn: (TS15, immunohistochemistry) PMID:10469590
- Aldh1l1: (TS15, immunohistochemistry) PMID:17111379
- Alyref: (TS15, RNA in situ) PMID:20059953
- Ankfy1: (TS16, RNA in situ) PMID:15618518
- Ano1: (TS13, RNA in situ) PMID:19059364
- App: (TS15, immunohistochemistry) PMID:8207383
- Arhgef10 (Rho guanine nucleotide exchange factor 10): (TS15, RNA in situ) PMID:14508709
- Arid5b: (TS14, RNA in situ) PMID:11404092; (TS13, RNA in situ) PMID:11404092
- Arx: (TS16, RNA in situ) PMID:9256348
- Ascl1: (TS15, RNA in situ) PMID:20059953; (TS15, RNA in situ) PMID:10704856; 1 more
- Ash2l: (TS15, RNA in situ) PMID:20059953
- Atf4: (TS12, RNA in situ) PMID:11025215; (TS14, RNA in situ) PMID:11025215
- Atoh1: (TS15, RNA in situ) PMID:20059953; (TS16, RNA in situ) PMID:15618518
- B130002B16Rik (Riken cDNA B130002B16 gene): (TS15, RNA in situ) PMID:23515577
- Basp1: (TS15, RNA in situ) PMID:20059953
- Bhlhe22: (TS15, RNA in situ) PMID:14643684; (TS15, RNA in situ) PMID:19208226; 2 more
- Bmi1 (Bmi1 proto-oncogene, polycomb ring finger): (TS15, immunohistochemistry) PMID:19777589; (TS13, RNA in situ) PMID:25922517
- Bmp2 (bone morphogenetic protein 2): (TS14, RNA in situ) PMID:19393343; (TS13, RNA in situ) PMID:19393343
- Bmp7: (TS14, RNA in situ) PMID:19393343; (TS15, RNA in situ) PMID:7605753
- Bmpr1a: (TS14, RNA in situ) PMID:19393343; (TS13, RNA in situ) PMID:19393343
- Bmpr1b: (TS13, RNA in situ) PMID:19393343; (TS15, RNA in situ) PMID:7750489; 1 more
- Bmpr2: (TS14, RNA in situ) PMID:19393343; (TS13, RNA in situ) PMID:19393343
- Brd2: (TS15, RNA in situ) PMID:19301389
- Btf3: (TS15, RNA in situ) PMID:20059953
- Btg2: (TS16, RNA in situ) PMID:10200315; (TS16, immunohistochemistry) PMID:10200315
- C5ar1: (TS13, immunohistochemistry) PMID:23420882; (TS15, RNA in situ) PMID:23420882; 1 more
- Cacna1h: (TS14, RNA in situ) PMID:12060068
- Carm1: (TS13, RNA in situ) PMID:11713257; (TS15, RNA in situ) PMID:19598128
- Casp3: (TS14, immunohistochemistry) PMID:14604764
- Casz1: (TS15, knock-in reporter) PMID:25190801
- Cbfb: (TS15, RNA in situ) PMID:20059953
- Cbx3: (TS15, RNA in situ) PMID:20059953
- Ccnd1: (TS13, immunohistochemistry) PMID:34124068; (TS13, RNA in situ) PMID:15155580; 1 more
- Ccnd2: (TS12, RNA in situ) PMID:9603423; (TS13, RNA in situ) PMID:9603423; 1 more
- Cdca4: (TS15, RNA in situ) PMID:16546331
- Cdh6: (TS12, RNA in situ) PMID:18234175; (TS12, RNA in situ) PMID:9126293; 2 more
- Cdk4: (TS15, RNA in situ) PMID:1281307
- Cdk7: (TS15, RNA in situ) PMID:1281307
- Cdx1: (TS15, immunohistochemistry) PMID:7900985; (TS13, immunohistochemistry) PMID:7900985; 3 more
- Celsr2: (TS15, RNA in situ) PMID:11677057
- Celsr3: (TS15, RNA in situ) PMID:11677057
- Cep164: (TS15, knock-in reporter) PMID:31990917
- Cfdp1: (TS12, RNA in situ) PMID:10415329
- Chrdl1: (TS13, RNA in situ) PMID:11118896; (TS15, RNA in situ) PMID:11118896
- Cited1: (TS14, RNA in situ) PMID:9533950
- Cited2: (TS12, RNA in situ) PMID:9533950
- Col2a1: (TS16, immunohistochemistry) PMID:1879364
- Commd1: (TS15, RNA in situ) PMID:17371845
- Crabp1: (TS15, RNA in situ) PMID:27026076; (TS15, RNA in situ) PMID:10625532; 16 more
- Crabp2: (TS14, RNA in situ) PMID:1333403; (TS12, RNA in situ) PMID:1333403; 1 more
- Cracd: (TS14, RNA in situ) PMID:31234534
- Crim1: (TS15, RNA in situ) PMID:10642437; (TS16, RNA in situ) PMID:10642437
- Csk: (TS15, RNA in situ) PMID:1281307
- Cthrc1: (TS15, RNA in situ) PMID:16678498; (TS15, RNA in situ) PMID:18606138
- Ctnnal1: (TS15, knock-in reporter) PMID:32258033
- Ctnnb1: (TS15, RNA in situ) PMID:20059953
- Ctnnd2: (TS16, RNA in situ) PMID:16973151; (TS15, immunohistochemistry) PMID:16973151; 1 more
- Cttn: (TS15, immunohistochemistry) PMID:10589677
- Cyp26a1: (TS15, RNA in situ) PMID:10354487; (TS15, RNA in situ) PMID:19235731; 2 more
- Cyp26b1: (TS15, RNA in situ) PMID:17047027
- Cyp26c1: (TS13, RNA in situ) PMID:12915310; (TS15, RNA in situ) PMID:19235731; 1 more
- Daam1: (TS15, RNA in situ) PMID:15533824
- Dach1: (TS15, RNA in situ) PMID:10502109; (TS15, RNA in situ) PMID:9915577
- Dach2: (TS13, RNA in situ) PMID:11287190; (TS15, RNA in situ) PMID:11287190
- Dag1: (TS15, immunohistochemistry) PMID:17676646
- Dbx1 (developing brain homeobox 1): (TS15, RNA in situ) PMID:8798145
- Dbx2: (TS15, RNA in situ) PMID:8798145
- Dcc: (TS15, RNA in situ) PMID:9441666
- Ddi1: (TS15, RNA in situ) PMID:29788202
- Ddr1: (TS15, RNA in situ) PMID:1281307
- Dennd2b: (TS15, RNA in situ) PMID:19843505
- Dgcr2: (TS15, RNA in situ) PMID:9107688
- Dhx15: (TS15, immunohistochemistry) PMID:34654883
- Dip2a: (TS15, RNA in situ) PMID:12137943
- Dkk1: (TS13, RNA in situ) PMID:17127040
- Dll1: (TS15, RNA in situ) PMID:17685488; (TS14, RNA in situ) PMID:9102301
- Dll3: (TS15, RNA in situ) PMID:9272948
- Dmbx1: (TS16, RNA in situ) PMID:12111214
- Dnah11: (TS16, RNA in situ) PMID:27340223
- Dnajb6: (TS15, immunohistochemistry) PMID:19777589
- Dnmt1: (TS15, RNA in situ) PMID:20059953
- Dpf3: (TS15, northern) PMID:11845289; (TS16, northern) PMID:11845289
- Draxin: (TS15, knock-in reporter) PMID:27649978
- Dtna (dystrobrevin alpha): (TS13, immunohistochemistry) PMID:15261837
- Dusp6: (TS15, RNA in situ) PMID:11960712; (TS14, RNA in situ) PMID:11960712; 1 more
- Dvl2: (TS14, RNA in situ) PMID:8887313
- E2f1: (TS16, RNA in situ) PMID:15618518
- Ebf2: (TS16, RNA in situ) PMID:9389446
- Ebf3: (TS15, RNA in situ) PMID:9389446; (TS16, RNA in situ) PMID:15618518
- Eda: (TS16, RNA in situ) PMID:12972005
- Efna2: (TS13, RNA in situ) PMID:7522971; (TS15, RNA in situ) PMID:7522971; 1 more
- Efna3: (TS12, RNA in situ) PMID:16466970; (TS13, RNA in situ) PMID:16466970
- Efna5: (TS14, RNA in situ) PMID:8903354
- Efnb1: (TS13, RNA in situ) PMID:8903354; (TS15, RNA in situ) PMID:8903354; 1 more
- Efnb2: (TS13, RNA in situ) PMID:7651410; (TS15, RNA in situ) PMID:7651410; 2 more
- Efnb3: (TS13, RNA in situ) PMID:8808709
- Eftud2: (TS15, RNA in situ) PMID:31276534
- Egr2: (TS13, RNA in situ) PMID:9799734; (TS13, RNA in situ) PMID:10431240; 15 more
- Emb: (TS15, RNA in situ) PMID:14613977
- En1: (TS13, RNA in situ) PMID:11290295; (TS13, RNA in situ) PMID:12736208; 26 more
- En2: (TS16, RNA in situ) PMID:8626038; (TS16, RNA in situ) PMID:11804784; 29 more
- Epha2: (TS15, RNA in situ) PMID:1281307; (TS13, immunohistochemistry) PMID:8183555
- Epha3: (TS15, RNA in situ) PMID:7522971
- Epha4 (Eph receptor A4): (TS13, RNA in situ) PMID:7522971; (TS12, RNA in situ) PMID:9256343; 1 more
- Epha5: (TS14, knock-in reporter) PMID:19326470; (TS15, RNA in situ) PMID:9221918
- Epha7: (TS15, RNA in situ) PMID:8541219
- Ephb2: (TS14, RNA in situ) PMID:7947319; (TS15, RNA in situ) PMID:11403717
- Ephb4: (TS15, RNA in situ) PMID:11403717
- Epor: (TS16, immunohistochemistry) PMID:11807041
- Erbb3: (TS15, RNA in situ) PMID:25038043
- Erbb4: (TS15, RNA in situ) PMID:7477376
- Esrrg: (TS16, RNA in situ) PMID:15618518
- Etv1: (TS16, RNA in situ) PMID:15618518
- Etv5: (TS16, RNA in situ) PMID:15618518; (TS15, RNA in situ) PMID:20059953
- Eya4: (TS15, RNA in situ) PMID:19606496
- F2r: (TS15, RNA in situ) PMID:8291612
- Fam181a: (TS12, RNA in situ) PMID:26407640
- Fam181b (family with sequence similarity 181, member B): (TS12, RNA in situ) PMID:26407640
- Fgf10: (TS14, RNA in situ) PMID:14623822; (TS12, RNA in situ) PMID:14623822; 1 more
- Fgf15: (TS15, RNA in situ) PMID:21172336; (TS15, RNA in situ) PMID:12915315; 4 more
- Fgf17: (TS12, RNA in situ) PMID:14602678; (TS12, RNA in situ) PMID:12736208
- Fgf18 (fibroblast growth factor 18): (TS13, RNA in situ) PMID:12736208
- Fgf3: (TS12, RNA in situ) PMID:12810586; (TS12, RNA in situ) PMID:3293998; 7 more
- Fgf8: (TS16, RNA in situ) PMID:10518499; (TS15, RNA in situ) PMID:11493522; 28 more
- Fgfr1: (TS15, RNA in situ) PMID:1281307; (TS12, RNA in situ) PMID:12810586
- Fgfr2: (TS13, RNA in situ) PMID:12810586; (TS12, RNA in situ) PMID:12810586; 2 more
- Fgfr3: (TS12, RNA in situ) PMID:14602678; (TS15, RNA in situ) PMID:14602678
- Fgfr4 (fibroblast growth factor receptor 4): (TS15, RNA in situ) PMID:1281307
- Fhod3: (TS15, knock-in reporter) PMID:30573686
- Fktn: (TS15, RNA in situ) PMID:12408965
- Flrt3 (fibronectin leucine rich transmembrane protein 3): (TS15, RNA in situ) PMID:16872596
- Fmn2: (TS16, RNA in situ) PMID:10781961
- Foxa2: (TS14, RNA in situ) PMID:8375339; (TS12, RNA in situ) PMID:7916661; 3 more
- Foxb1: (TS13, RNA in situ) PMID:9878737; (TS15, RNA in situ) PMID:9878737
- Foxd3: (TS12, RNA in situ) PMID:21940751; (TS14, RNA in situ) PMID:9767163
- Foxf1: (TS16, RNA in situ) PMID:17962963
- Foxj1 (forkhead box J1): (TS15, RNA in situ) PMID:9187146; (TS15, RNA in situ) PMID:20059953
- Foxn4: (TS16, RNA in situ) PMID:11520680
- Frzb: (TS13, RNA in situ) PMID:9118218
- Fscn1: (TS15, RNA in situ) PMID:15465486
- Fst: (TS14, RNA in situ) PMID:7600958; (TS13, RNA in situ) PMID:7821227; 1 more
- Fzd1: (TS15, RNA in situ) PMID:17582687
- Fzd10: (TS15, RNA in situ) PMID:17582687
- Fzd2: (TS15, RNA in situ) PMID:17582687
- Fzd3: (TS15, RNA in situ) PMID:10559494
- Fzd6: (TS14, RNA in situ) PMID:10559494; (TS15, RNA in situ) PMID:17582687
- Fzd7: (TS15, RNA in situ) PMID:17582687
- Fzd9 (frizzled class receptor 9): (TS15, RNA in situ) PMID:17582687
- Gabpa: (TS15, RNA in situ) PMID:15656975
- Gabpb1: (TS15, RNA in situ) PMID:15656975
- Gadd45b: (TS13, RNA in situ) PMID:21843656
- Gadd45g: (TS15, RNA in situ) PMID:21843656
- Gap43: (TS15, RNA in situ) PMID:12106019; (TS15, immunohistochemistry) PMID:12106019
- Gas1 (growth arrest specific 1): (TS16, RNA in situ) PMID:11231094; (TS15, RNA in situ) PMID:11231094
- Gata2: (TS15, RNA in situ) PMID:10357893
- Gbx1: (TS13, RNA in situ) PMID:12799077; (TS13, RNA in situ) PMID:14745958; 2 more
- Gbx2: (TS13, RNA in situ) PMID:11820816; (TS13, RNA in situ) PMID:14745958; 21 more
- Gja1: (TS13, RNA in situ) PMID:14729836; (TS15, RNA in situ) PMID:9285645
- Gli1: (TS15, RNA in situ) PMID:17026983
- Gli2: (TS15, RNA in situ) PMID:17026983
- Gli3: (TS15, RNA in situ) PMID:17026983; (TS15, RNA in situ) PMID:20059953
- Glis3 (GLIS family zinc finger 3): (TS14, RNA in situ) PMID:14500813; (TS12, RNA in situ) PMID:14500813; 1 more
- Gpc3: (TS15, RNA in situ) PMID:17107664
- Gpi1: (TS15, RNA in situ) PMID:18537943
- Gpx4 (glutathione peroxidase 4): (TS16, RNA in situ) PMID:16684775; (TS15, RNA in situ) PMID:16684775
- Grem1: (TS15, RNA in situ) PMID:14507778; (TS15, RNA in situ) PMID:10208746
- Grik3: (TS14, RNA in situ) PMID:22008794; (TS13, RNA in situ) PMID:22008794
- Gsx1: (TS15, RNA in situ) PMID:8589431; (TS13, RNA in situ) PMID:8589431
- Gtf2ird1: (TS15, RNA in situ) PMID:10861001; (TS15, immunohistochemistry) PMID:12971990; 1 more
- H13 (histocompatibility 13): (TS15, RNA in situ) PMID:24063864
- Hc: (TS13, immunohistochemistry) PMID:23420882; (TS15, immunohistochemistry) PMID:23420882; 1 more
- Hcn4: (TS16, RNA in situ) PMID:14643687
- Hdac1: (TS16, RNA in situ) PMID:20979029
- Hdac2: (TS16, RNA in situ) PMID:20979029
- Hes3: (TS13, RNA in situ) PMID:9152013; (TS15, RNA in situ) PMID:9152013; 2 more
- Hes5: (TS13, RNA in situ) PMID:9102301; (TS13, RNA in situ) PMID:28648899; 2 more
- Hes6: (TS15, RNA in situ) PMID:11044617; (TS15, RNA in situ) PMID:10851137
- Hey1: (TS16, RNA in situ) PMID:15618518
- Hif1a: (TS15, RNA in situ) PMID:20059953
- Hipk2: (TS15, RNA in situ) PMID:16537918
- Hmgb1 (high mobility group box 1): (TS15, RNA in situ) PMID:8180479
- Hmgb2: (TS15, RNA in situ) PMID:20059953
- Hmx3: (TS13, RNA in situ) PMID:9389661
- Hnf1b (HNF1 homeobox B): (TS14, RNA in situ) PMID:16274963; (TS13, RNA in situ) PMID:21940751; 2 more
- Hnrnpab: (TS15, RNA in situ) PMID:20059953
- Hoxa1 (homeobox A1): (TS13, RNA in situ) PMID:9126293; (TS13, RNA in situ) PMID:21940751; 4 more
- Hoxa2: (TS14, RNA in situ) PMID:9053316; (TS15, RNA in situ) PMID:7956823; 2 more
- Hoxa3: (TS13, RNA in situ) PMID:10654602; (TS13, RNA in situ) PMID:2904354; 5 more
- Hoxa7: (TS15, RNA in situ) PMID:20059953
- Hoxb1: (TS12, immunohistochemistry) PMID:10662633; (TS13, RNA in situ) PMID:1673098; 12 more
- Hoxb2: (TS15, RNA in situ) PMID:1685117; (TS14, RNA in situ) PMID:9053316; 3 more
- Hoxb3: (TS14, RNA in situ) PMID:9053316; (TS16, RNA in situ) PMID:15618518; 1 more
- Hoxb3os: (TS13, RNA in situ) PMID:20515659; (TS14, RNA in situ) PMID:20515659; 1 more
- Hoxb4: (TS15, RNA in situ) PMID:10373014; (TS16, RNA in situ) PMID:10559481
- Hoxb5: (TS13, RNA in situ) PMID:2458220
- Hoxb7: (TS15, RNA in situ) PMID:8096483
- Hoxb8: (TS15, RNA in situ) PMID:8096483
- Hoxc4: (TS15, RNA in situ) PMID:1363091
- Hoxd3: (TS15, RNA in situ) PMID:7710686; (TS15, RNA in situ) PMID:7585967
- Hoxd4: (TS15, RNA in situ) PMID:21930923; (TS15, RNA in situ) PMID:10373014; 1 more
- Hsp90ab1: (TS15, RNA in situ) PMID:20059953
- Hsph1: (TS15, immunohistochemistry) PMID:10378145
- Htr2a: (TS14, immunohistochemistry) PMID:10978843
- Id1: (TS15, RNA in situ) PMID:1426618; (TS16, RNA in situ) PMID:15618518
- Id3 (inhibitor of DNA binding 3): (TS15, RNA in situ) PMID:20059953
- Id4: (TS15, RNA in situ) PMID:20059953; (TS16, RNA in situ) PMID:15618518
- Ifrd2: (TS15, RNA in situ) PMID:9722946
- Igdcc3: (TS15, knock-in reporter) PMID:11486040
- Il17rd (interleukin 17 receptor D): (TS13, RNA in situ) PMID:15872005; (TS12, RNA in situ) PMID:15872005; 2 more
- Irx1: (TS15, RNA in situ) PMID:10704856; (TS15, RNA in situ) PMID:9486539; 2 more
- Irx2: (TS15, RNA in situ) PMID:10704856; (TS15, RNA in situ) PMID:9486539; 2 more
- Irx3: (TS13, RNA in situ) PMID:9486539; (TS13, RNA in situ) PMID:9427753; 7 more
- Irx4: (TS13, RNA in situ) PMID:11520674
- Irx5: (TS15, RNA in situ) PMID:10704856
- Isl1: (TS15, knock-in reporter) PMID:23906961; (TS15, immunohistochemistry) PMID:8555108; 1 more
- Isl2: (TS15, RNA in situ) PMID:20059953
- Jag1: (TS14, RNA in situ) PMID:10556292
- Jak2: (TS15, RNA in situ) PMID:1281307
- Jarid2: (TS15, RNA in situ) PMID:20059953
- Jun: (TS14, RNA in situ) PMID:12798298
- Kat5: (TS16, RNA in situ) PMID:17517537
- Kcna1: (TS15, RNA in situ) PMID:9671659
- Kctd11: (TS15, RNA in situ) PMID:12186855; (TS13, RNA in situ) PMID:12186855
- Khdrbs1: (TS15, RNA in situ) PMID:20059953
- Kif13a (kinesin family member 13A): (TS15, RNA in situ) PMID:11374900
- Kirrel2: (TS15, RNA in situ) PMID:22205279
- Kirrel3: (TS15, RNA in situ) PMID:15908127
- Kit: (TS15, RNA in situ) PMID:1699718; (TS15, RNA in situ) PMID:1714375
- Klhl8: (TS13, RNA in situ) PMID:22008794
- Ldb1: (TS15, immunohistochemistry) PMID:8876198
- Lfng (LFNG O-fucosylpeptide 3-beta-N-acetylglucosaminyltransferase): (TS15, RNA in situ) PMID:16061358
- Lhx3: (TS15, RNA in situ) PMID:7708713
- Lhx5: (TS13, RNA in situ) PMID:9022063; (TS12, RNA in situ) PMID:9022063
- Lifr: (TS15, knock-in reporter) PMID:7501019
- Limk1: (TS13, RNA in situ) PMID:8541208; (TS15, RNA in situ) PMID:8541208; 1 more
- Lin28a: (TS15, RNA in situ) PMID:18077221; (TS15, RNA in situ) PMID:20059953; 1 more
- Lix1: (TS15, RNA in situ) PMID:12638132
- Lmo1 (LIM domain only 1): (TS15, RNA in situ) PMID:17676642
- Lmx1a: (TS15, RNA in situ) PMID:20059953
- Lpar2: (TS13, RNA in situ) PMID:18924241
- Lpar4: (TS13, RNA in situ) PMID:18924241; (TS15, RNA in situ) PMID:18924241
- Lpar5 (lysophosphatidic acid receptor 5): (TS13, RNA in situ) PMID:18924241
- Lrrtm1 (leucine rich repeat transmembrane neuronal 1): (TS14, RNA in situ) PMID:16860615
- Lrrtm3: (TS16, RNA in situ) PMID:16860615; (TS12, RNA in situ) PMID:16860615; 1 more
- Lzts2: (TS15, RNA in situ) PMID:21949185
- Mab21l2: (TS13, RNA in situ) PMID:10495284; (TS14, RNA in situ) PMID:10495284; 1 more
- Mafb: (TS14, RNA in situ) PMID:8001130; (TS14, RNA in situ) PMID:9895323; 7 more
- Mafg: (TS12, RNA in situ) PMID:11025215
- Map2k4 (mitogen-activated protein kinase kinase 4): (TS15, immunohistochemistry) PMID:15731347
- Map3k12: (TS16, immunohistochemistry) PMID:15749080
- Mapk8: (TS15, immunohistochemistry) PMID:15731347
- Mapk9: (TS15, immunohistochemistry) PMID:15731347
- Mark3: (TS15, RNA in situ) PMID:1281307
- Mcc: (TS15, RNA in situ) PMID:22016184; (TS13, knock-in reporter) PMID:22016184
- Mcm2: (TS15, RNA in situ) PMID:20059953
- Mcm3 (minichromosome maintenance complex component 3): (TS15, RNA in situ) PMID:20059953
- Mcm4: (TS15, RNA in situ) PMID:20059953
- Mcm5: (TS15, RNA in situ) PMID:20059953
- Mcm6 (minichromosome maintenance complex component 6): (TS15, RNA in situ) PMID:20059953
- Mcm7: (TS15, RNA in situ) PMID:20059953
- Mcts2: (TS15, RNA in situ) PMID:24063864
- Mdm2: (TS14, RNA in situ) PMID:11335127

Identifier: EMAPA:16148
Parent terms: part of future brain
Child terms with annotated genes: anterior pro-rhombomere (26); future hindbrain neural ectoderm (44); future hindbrain floor plate (20); future hindbrain neural crest (20); posterior pro-rhombomere (21); pre-otic sulcus (4); future hindbrain posterior to rhombomere 5 (9); 4th ventricle (222); rhombomere (214); future hindbrain lateral wall (7); future hindbrain roof plate (23); future hindbrain ventricular layer (19)
